Severe Dengue
Homo sapiens, Harmonizome dataset DisGeNET Gene-Disease Associations

Link: https://www.disgenet.org/browser/0/1/0/C0019100
Set type: disease
Association: gene-disease associations curated from genetic association studies
Measurement: genetic association by data aggregation from genome-wide association and other genetic association studies

Genes (116):
- MICA (MHC class I polypeptide-related sequence A)
- GATA3 (GATA binding protein 3)
- IFNAR2 (interferon alpha and beta receptor subunit 2)
- TAP1 (transporter 1, ATP binding cassette subfamily B member)
- PTPN20 (protein tyrosine phosphatase non-receptor type 20)
- CBLIF (cobalamin binding intrinsic factor)
- THBD (thrombomodulin)
- CCL4L1 (C-C motif chemokine ligand 4 like 1)
- BAK1 (BCL2 antagonist/killer 1)
- RP1 (RP1 axonemal microtubule associated)
- CXCL10 (C-X-C motif chemokine ligand 10)
- IRF1 (interferon regulatory factor 1)
- G6PD (glucose-6-phosphate dehydrogenase)
- ACTG1 (actin gamma 1)
- PTPN11 (protein tyrosine phosphatase non-receptor type 11)
- TAP2 (transporter 2, ATP binding cassette subfamily B member)
- PMP22 (peripheral myelin protein 22)
- HLA-DRB1 (major histocompatibility complex, class II, DR beta 1)
- CCL5 (C-C motif chemokine ligand 5)
- SELE (selectin E)
- LMNA (lamin A/C)
- SENP8 (SUMO peptidase family member, NEDD8 specific)
- ALB (albumin)
- KIR3DL1 (killer cell immunoglobulin like receptor, three Ig domains and long cytoplasmic tail 1)
- VDR (vitamin D receptor)
- SOCS1 (suppressor of cytokine signaling 1)
- IFNA13 (interferon alpha 13)
- LTA (lymphotoxin alpha)
- IL22 (interleukin 22)
- HLA-DQB1 (major histocompatibility complex, class II, DQ beta 1)
- FCGR2B (Fc gamma receptor IIb)
- SLC17A5 (solute carrier family 17 member 5)
- MAPK1 (mitogen-activated protein kinase 1)
- MYD88 (MYD88 innate immune signal transduction adaptor)
- CSF2 (colony stimulating factor 2)
- IFNG (interferon gamma)
- HLA-B (major histocompatibility complex, class I, B)
- TGFB1 (transforming growth factor beta 1)
- IL6 (interleukin 6)
- MIF (macrophage migration inhibitory factor)
- SOCS3 (suppressor of cytokine signaling 3)
- CFH (complement factor H)
- IL10 (interleukin 10)
- IL18 (interleukin 18)
- NXF1 (nuclear RNA export factor 1)
- IL1RN (interleukin 1 receptor antagonist)
- HLA-DPB1 (major histocompatibility complex, class II, DP beta 1)
- PTX3 (pentraxin 3)
- IL4 (interleukin 4)
- CLEC5A (C-type lectin domain containing 5A)
- F2 (coagulation factor II, thrombin)
- OLFM4 (olfactomedin 4)
- PITX3 (paired like homeodomain 3)
- MICB (MHC class I polypeptide-related sequence B)
- RBM45 (RNA binding motif protein 45)
- CCL2 (C-C motif chemokine ligand 2)
- CD14 (CD14 molecule)
- TPM4 (tropomyosin 4)
- IL1B (interleukin 1 beta)
- IFIH1 (interferon induced with helicase C domain 1)
- TLR2 (toll like receptor 2)
- RXRA (retinoid X receptor alpha)
- CCL4 (C-C motif chemokine ligand 4)
- TNF (tumor necrosis factor)
- STAT2 (signal transducer and activator of transcription 2)
- ZMPSTE24 (zinc metallopeptidase STE24)
- HLA-C (major histocompatibility complex, class I, C)
- RAF1 (Raf-1 proto-oncogene, serine/threonine kinase)
- NLRP3 (NLR family pyrin domain containing 3)
- USO1 (USO1 vesicle transport factor)
- PRDX4 (peroxiredoxin 4)
- IL12B (interleukin 12B)
- FCGR3A (Fc gamma receptor IIIa)
- CXCL8 (C-X-C motif chemokine ligand 8)
- TLR3 (toll like receptor 3)
- CTLA4 (cytotoxic T-lymphocyte associated protein 4)
- FCGR3B (Fc gamma receptor IIIb)
- MBL2 (mannose binding lectin 2)
- F3 (coagulation factor III, tissue factor)
- FCGR2C (Fc gamma receptor IIc (gene/pseudogene))
- TPSB2 (tryptase beta 2)
- VCAM1 (vascular cell adhesion molecule 1)
- TPSAB1 (tryptase alpha/beta 1)
- CFD (complement factor D)
- CD69 (CD69 molecule)
- CMA1 (chymase 1)
- CD209 (CD209 molecule)
- IL17F (interleukin 17F)
- SEC14L2 (SEC14 like lipid binding 2)
- MPZ (myelin protein zero)
- RIGI (RNA sensor RIG-I)
- GPT (glutamic--pyruvic transaminase)
- HMGB1 (high mobility group box 1)
- PLCE1 (phospholipase C epsilon 1)
- CD163 (CD163 molecule)
- TIRAP (TIR domain containing adaptor protein)
- ICAM1 (intercellular adhesion molecule 1)
- CCL4L2 (C-C motif chemokine ligand 4 like 2)
- HLA-A (major histocompatibility complex, class I, A)
- EPHB2 (EPH receptor B2)
- GEM (GTP binding protein overexpressed in skeletal muscle)
- OSBPL10 (oxysterol binding protein like 10)
- HPSE (heparanase)
- NR0B1 (nuclear receptor subfamily 0 group B member 1)
- IVNS1ABP (influenza virus NS1A binding protein)
- FCGR2A (Fc gamma receptor IIa)
- PF4 (platelet factor 4)
- LBP (lipopolysaccharide binding protein)
- VEGFA (vascular endothelial growth factor A)
- IFNA1 (interferon alpha 1)
- IL33R (interleukin 33 receptor)
- RBFOX1 (RNA binding fox-1 homolog 1)
- CXCR4 (C-X-C motif chemokine receptor 4)
- JAK1 (Janus kinase 1)
- IL17A (interleukin 17A)
- FLNB (filamin B)
